Organism: Homo sapiens
Source: Enrichr library Rare Diseases AutoRIF Gene Lists
Set type: genes associated with a disease
Resource: https://amp.pharm.mssm.edu/geneshot/

Genes (24):
- APOE (apolipoprotein E)
- B2M (beta-2-microglobulin)
- C2 (complement C2)
- C3 (complement C3)
- CA2 (carbonic anhydrase 2)
- CD68 (CD68 molecule)
- CIT (citron rho-interacting serine/threonine kinase)
- COIL (coilin)
- FOS (Fos proto-oncogene, AP-1 transcription factor subunit)
- GAL (galanin and GMAP prepropeptide)
- GAST (gastrin)
- HLA-DRA (major histocompatibility complex, class II, DR alpha)
- IL1RN (interleukin 1 receptor antagonist)
- LPA (lipoprotein(a))
- MPG (N-methylpurine DNA glycosylase)
- PTGS2 (prostaglandin-endoperoxide synthase 2)
- PTH (parathyroid hormone)
- RHO (rhodopsin)
- SRI (sorcin)
- TGFB1 (transforming growth factor beta 1)
- TGFB2 (transforming growth factor beta 2)
- TNF (tumor necrosis factor)
- TYR (tyrosinase)
- VIT (vitrin)

Gene set: Amyloidosis Beta2M
